Organism: Aspergillus nidulans FGSC A4
Source: Gene Ontology annotations
Aspect: biological process
Evidence codes: IEA electronic annotation

Genes annotated directly: involved in, IEA (22):
atg22-2 ANIA_06442 ANIA_05876 ANIA_10319 ANIA_01505 ANIA_08538 ANIA_09490 ANIA_10825 ANIA_09300 ANIA_03207 ANIA_01631 ANIA_00275 ANIA_04428 ANIA_07243 ANIA_01199 ANIA_02560 atg22-1 ANIA_02876 ANIA_01101 ANIA_08026 ANIA_09033 ANIA_02821

Further genes annotated to more specific terms (12):
- amcA (protein amc-1)
- ANIA_03195 (putative 2-ketogluconate transporter)
- ANIA_04250 (putative mitochondrial carrier protein (Ymc1))
- ANIA_04477 (putative amino acid transporter)
- ANIA_06118 (dicarboxylic amino acid permease agtA)
- ANIA_06782 (dicarboxylate/amino acid:cation symporter)
- ANIA_07671 (putative mitochondrial carrier protein)
- ANIA_08785 (citrin)
- ANIA_10166 (PQ-loop repeat-containing protein)
- ANIA_10172 (putative mitochondrial 2-oxodicarboxylate carrier protein)
- ANIA_10338 (putative amino acid transporter)
- ANIA_10804 (battenin family protein)

GO term: L-alpha-amino acid transmembrane transport
The directed movement of L-alpha-amino acid across a membrane by means of some agent such as a transporter or a pore.
Identifier: GO:1902475
Parent terms: is a amino acid transmembrane transport; is a L-amino acid transport; is a carboxylic acid transmembrane transport
Child terms with annotated genes: L-glutamate transmembrane transport (5); L-aspartate transmembrane transport (3); L-histidine transmembrane transport (2); L-tyrosine transmembrane import into vacuole (1); L-serine transmembrane import into vacuole (1); L-ornithine transmembrane transport (3); L-lysine transmembrane transport (3); L-cysteine transmembrane transport (1); L-arginine transmembrane transport (4)
